Organism: Homo sapiens
Source: Harmonizome dataset Reactome Pathways 2024
Set type: pathway
Association: protein-pathway associations from curated pathways
Measurement: association by literature curation

Genes (23):
ABCC4 ABCC5 GMPS GSTA1 GSTA2 GSTM1 GUK1 HPRT1 IMPDH1 IMPDH2 NME1 NME2 NUDT15 RAC1 SLC28A2 SLC28A3 SLC29A1 SLC29A2 TPMT VAV1 VAV2 VAV3 XDH

Gene list: Azathioprine ADME
Link: https://reactome.org/PathwayBrowser/#/R-HSA-9748787
